atrioventricular valve formation
Danio rerio, FishEnrichr library Phenotype GeneRIF

Set type: genes linked to the term through PubMed papers that mention both

Genes (10):
- pdcd4b (programmed cell death 4b)
- dchs1b (dachsous cadherin-related 1b)
- ahr2 (aryl hydrocarbon receptor 2)
- 192346
- nr2f1a (nuclear receptor subfamily 2, group F, member 1a)
- dre-mir-21-1 (microRNA 21-1)
- id4 (inhibitor of DNA binding 4)
- fbn3 (fibrillin 3)
- prss23 (serine protease 23)
- crip2 (cysteine rich protein 2)
